# MESP2 (mesoderm posterior bHLH transcription factor 2)

Organism: Homo sapiens
Source: ChEA3 tissue library, adipose
Content: genes co-expressed with the factor in samples of this tissue

Co-expressed genes (300):
ETV2, PLPP7, SEC61B, RPLP1, AIP, ROMO1, NDUFC1, FAM50B, CIAO2B, CUTA, POP7, EMD, CHCHD2, ATP5IF1, ELOB, DPM3, CLMB, B4GALT2, SWI5, NHP2, FDX2, MIEN1, NDUFA11, SSNA1, BAD,
CMC4, TBCB, BOLA1, RPL36, COPS9, UBL7, RPS28, PDAP1, TMEM187, SDHAF1, INKA1, CUEDC2, TRAPPC6A, C16orf86, NAA38, MZT2B, MAD2L2, JOSD2, SELENOM, EMC6, C1orf122, LSM2, OST4, POLR2I, NUDT1,
ATRAID, POLR2L, MRPS24, SERF2, ERH, MPG, MRPL12, AKR7A2, PHPT1, MRPL43, SNRPC, MRPL28, ATP5MC1, NHLRC4, DOHH, TMEM11, RPL35, TMEM250, AP2S1, CDK4, UQCC5, C19orf53, RPL29, UQCR11, AURKAIP1,
SURF2, PDCD5, DRAP1, ALKBH7, UXT, LGALS1, C11orf68, SSR4, CLTA, RPL18, CHCHD1, UQCC2, PFDN2, TSR3, NDUFB10, ARF5, MRPL11, NDUFA8, LIN7B, ZFPL1, SLC25A6, NELFE, UQCC4, DNPH1, MACROD1,
ATP5ME, CCR10, CHLSN, SMIM29, TMUB1, HOXC9, FUOM, TAX1BP3, ATP5MF, METTL26, MRPL18, THAP8, TADA3, HOXC5, EIF3F, PRDX5, PIERCE1, LAMTOR1, RNASEK, MICOS13, FAM174C, MRPS34, NFKBIL1, TRIR, EDF1,
MCRIP1, POLR2J, CCDC137, BOLA2B, RPL8, RHOD, SEC13, TRMT61A, DCTN3, TXNDC17, MRM1, TRMT112, RER1, CDPF1, FAU, CHMP1A, HINT1, DGCR6L, TMEM115, ZNF511, GTF2A2, RPL18A, NT5C, MYPOP, ZNF581,
TMEM240, HRAS, PSMG3, VKORC1, MRPL38, NTMT1, SNU13, RTL8C, NAA10, MPND, RPL37, RALY, MRPL34, TXN2, NCBP2AS2, DYNLRB1, SNRPF, RBM42, PFDN6, MRPS26, VPS72, FBXL12, CISD3, PSMB6, NDUFB7,
OXLD1, HCFC1R1, NDUFS6, ACD, IFI27L2, NDUFA12, RING1, NEDD8, RPL38, SCAND1, LRRC43, PPP4C, TRAPPC2L, PTRHD1, SELENOH, PDCD2L, COPE, IFT43, MOSPD3, CAVIN3, WDR83OS, PRELID1, CHCHD6, ELP5, TMA7,
RHOQP1, TNIP2, ARL2, RPS28P7, CHST14, DYNLL1, MED30, DUSP14, MAP1LC3A, NDUFB11, POLD4, SF3B5, MIF, PAXX, CHADL, SIRT6, NICOL1, RFNG, SAC3D1, SPCS1, RPL27A, MRPL9, ZNF768, CDK2AP2, COX8A,
KIAA2013, ANKRD35, EIF2S2, RPP21, SF3B6, SPSB2, PUF60, NENF, HMBS, CDC42EP5, TMEM160, CENPB, NDUFA13, GPKOW, MRPL4, DGUOK, DPM2, FAM32A, ERI3, AC004967.7, RPS19BP1, TRAF2, CDK16, CFAP184, WDR5,
SNRPB, MLST8, RPS17, TMEM14C, CPTP, POLE4, NMRAL1, NDUFAF2, MAF1, MRPL54, MRPS12, EIF3G, MMP17, GET3, ZNF408, DNLZ, DAD1, DCTPP1, STRA13, NAXE, MRPS21, NUDT16L1, DUSP23, RNF113A, RPS5,
NHLRC1, FAM89B, NDUFB8, LSM4, GPANK1, SF3B4, UBE2J2, AHSA1, IRX2-DT, MDH2, PGLS, NDUFA6, ATP5F1E, NDUFC2, RABAC1, TRAPPC3, NME2, C11orf24, GEMIN7, C1orf35, YIF1A, GNG5, KPTN, LMAN2, TSSC4
